Gene list: Endometrial Endometrioid Adenocarcinoma
Species: Homo sapiens
Database: Enrichr library DisGeNET
Set type: genes associated with a disease
Resource: https://www.disgenet.org

Genes (19):
AGTR1, ANGPT2, APC, BAX, CLU, ERAP1, ESR1, FOXO1, GATA4, HSD17B7, MIR181C, MIR193A, MIR206, MIR27A, MTA1, POLE, TP53, VEGFA, VPS51
